Organism: Mus musculus
Source: RegNetwork

Targets (3):
- Hesx1 (homeobox gene expressed in ES cells)
- Osm (oncostatin M)
- Smarca4 (SWI/SNF related, matrix associated, actin dependent regulator of chromatin, subfamily a, member 4)

Regulator: Safb (scaffold attachment factor B)
